# ZNF329 (zinc finger protein 329)

Organism: Homo sapiens
Source: ChEA3 tissue library, liver
Content: genes co-expressed with the factor in samples of this tissue

Co-expressed genes (300):
ZNF587, ZNF841, ZNF440, SLC15A2, CTD-2245F17.3, SERTAD2, ZNF91, ZNF814, ZNF737, CEP126, ZNF445, ZNF587B, CDKL5, PBX1, ZNF417, ZNF418, ZFP30, CBFA2T2, ARHGAP32, SECISBP2L, ZNF304, CCDC117, ASB3, ZBTB40, NEDD4,
PATJ, ZNF552, ZFP14, OTUD7B, FTO, GSG1, ZNF135, DNAJC10, ZNF160, RP11-497H16.5, ARFGEF1, WNK4, CFAP54, PARP15, SOS1, AFF3, KHNYN, TMEM212, ATXN1, AP1G1, HERC2P5, HERC2P8, LRIG2, ZNF419, SP3,
ZNF606, MUC16, SCAF8, FSIP2, ZNF431, ZNF264, USP46, CLSTN2, ZNF844, FOXJ3, ZNF671, ARL10, C4orf36, ZNF432, C3orf52, GXYLT1, ZNF772, ZNF549, NPEPPS, ZNF8, PPP2R3A, RP11-383B24.3, SYT1, GNRHR2, CYSLTR1,
ZNF561, SCGB2A2, RP13-213K19.1, ZNF875, AC074141.3, SLC4A8, HOOK3, APAF1, ZNF548, FAM27E2, ZFP28, HNRNPA1P57, POLI, ZNF607, DPY19L3, ORC4, ACBD7, ODF2L, CELSR1, TTC3, SEC31A, WDPCP, ZFYVE9, PTPRT, ZSCAN30,
RASSF10, MAN2A1, ZNF614, CPB1, ZNF234, ZSCAN12, LNPEP, ZNF793, ABCC11, ZNF667, EEF1GP6, TBC1D8B, TSC1, ZNF655, MAGI3, ZNF615, MIER3, YTHDC1, SMARCA1, LMX1B, CCSER1, FBXO11, MEX3C, PRDM10, MANBA,
ZNF225, ZBTB5, TGIF1P1, ZNF585A, ZNF347, ERLIN2, ZNF559, SFT2D2, TPM3P9, BLTP1, ZNF84, ARHGAP40, N4BP1, ZNF551, ZC3H7A, SPTBN5, KLF8, BRPF3, RP11-543P15.1, ZNF626, DYNC1LI2, SUDS3, SUCO, NBPF6, ZNF154,
KPNA5, TTC6, CAPN13, ZNF776, RSPRY1, ZNF625, BIRC2, RP11-255H23.2, ZNF621, TTC17, ZNF708, ZNF577, PRRC1, ZNF623, DST, ASTN2, SLC9A7, GOLGA3, FAXC, ZNF528, USP51, IKZF2, DYRK1A, COL4A5, RP11-188P8.3,
ZRANB3, KLHL33, ST6GALNAC2, SNX14, ZNF611, WDR11, GSK3B, EXOC7, ZNF682, SHROOM2, ZNF334, USP53, SOD1P1, MYO9A, CASD1, SYNRG, MYSM1, MRTFB, ANKRD17, KIAA0232, TMEM106A, TCAF1, ZFX, ZNF204P, RAB5B,
ZNF224, ZNF229, GPBP1L1, MLPH, HMGN1P36, WDFY3, DDX6, ZNF649, RAB3GAP1, ZNF486, ZNF43, PCDHA4, ZNF274, RP11-692E14.1, XKR9, NFYA, MAGED1, RP5-996D20.3, ATP9B, MTX3, MYO6, HTN1, RBM5, PJA2, SLC35E2B,
BMPR1B, NPHP3, BRWD1, RAD23B, MED13L, ZNF189, SPAG9, RP11-153M7.3, F11R, CDH1, ZNF558, ZNF217, VPS54, ADCY2, FGF5, ZNF829, SACK1F, ZNF197, ANKRD50, PTPN21, ZNF211, RP11-62L10.1, MIPOL1, LLNLR-304A6.2, ANKRD13A,
LIG3, NHSL2, SCARB2, ZNF780B, AK4, ZNF711, OCLN, FAM241A, TESK2, ZKSCAN8, CAMK2D, GASK1B, FABP5P14, OPHN1, DDX17, MNMIP1, ZNF510, ZNF134, MUC1, SF3B1, SKP2, ZNF677, PRKAB2, LATS1, CCDC150,
DSC2, ZNF514, FLRT3, UGGT2, RELCH, SHISA9, OTUD3, ZNF83, ZNF568, RAB6C, SRGAP3, RGPD6, G3BP2, BRD2, PLEKHH1, ARHGAP22, ENTPD4, RPS6KA3, SNX19, WWC2, MALT1, DDX50P1, DLG1, CACHD1, KB-1562D12.2
